Organism: Homo sapiens
Source: DisGeNET, all sources
Class: Neoplastic Process

Score 0.1 to 0.3 (3):
- KRIT1 (KRIT1 ankyrin repeat containing)
- PDCD10 (programmed cell death 10)
- CCM2 (CCM2 scaffold protein)

Score below 0.1, mostly text-mined (12):
- ANK3 (ankyrin 3)
- GAP43 (growth associated protein 43)
- GDNF (glial cell derived neurotrophic factor)
- IL13 (interleukin 13)
- LEP (leptin)
- PIK3CA (phosphatidylinositol-4,5-bisphosphate 3-kinase catalytic subunit alpha)
- SEMA3F (semaphorin 3F)
- NKX2-1 (NK2 homeobox 1)
- NRP1 (neuropilin 1)
- ADIPOQ (adiponectin, C1Q and collagen domain containing)
- SIGMAR1 (sigma receptor chaperone 1)
- SEMA3A (semaphorin 3A)

Disease: Neuroma
UMLS: C0027858
